Organism: Homo sapiens
Source: miEAA, NPInter mature

microRNAs (10):
hsa-miR-874-3p, hsa-miR-33a-3p, hsa-miR-215-5p, hsa-miR-1249-3p, hsa-miR-33b-3p, hsa-miR-192-3p, hsa-miR-328-3p, hsa-miR-668-3p, hsa-miR-331-3p, hsa-miR-1251-5p

microRNA set: KLHDC4
